# neural plate morphogenesis (GO:0001839)

Organism: Danio rerio
Source: FishEnrichr library GO Biological Process GeneRIF Predicted zscore
Set type: genes predicted for the term from their co-expression with genes already linked to it

Genes (126):
hes6, prpf8, foxa3, gsc, slc16a1b, esco2, id1, pes1, sox19a, hdac1, rarab, snu13b, wee1, snw1, her7, sox11b, dld, nolc1, ddx27, vgll4l, ctnna1, lft1, cenpw, nog1, gar1,
otx2a, tbx16, eftud2, slc43a1a, vangl2, hcfc1a, fbl, ncaph, tor1, med24, nanog, cers2b, racgap1, asb11, ccnd1, ddx39ab, crabp2b, cdc25b, alcamb, gspt1l, ybx1, tbxta, prim1, ryk, ezh2,
myf5, rap1aa, actl6a, etv5b, fgf8a, dhx16, snai1a, fgf3, her1, sfrp1a, ctcf, ctnnb2, metap2b, stm, vox, gpc4, foxh1, smarcc1a, pip5k1aa, hspb1, bmp2b, rad21a, elavl1a, tp53, sae1,
etv4, panx1a, dvl2, lamb1a, eif4ebp3l, gbx1, has2, lft2, foxd3, nucleolin, plrg1, sp5l, smarca4a, mych, hes3, gata6, foxi1, ror2, akap12b, ddx46, wnt11, ttk, vrtn, smo, efnb2b,
nipblb, uhrf1, cdt1, cdx4, dkc1, dtl, dhfr, her5, tdgf1, apela, fzd7a, ssrp1a, arf1, smad5, irx7, cyp26a1, ccne1, sall4, utp25, rac1a, pcna, fgfr1a, wnt8a, ruvbl2, chd7,
sox32
